Dpaaa
Caenorhabditis elegans, WormBase anatomy annotations

Embryonic cell of pedigree Dpaaa.

Identifier: WBbt:0006481
Parent terms: is a body wall muscle cell from D lineage; is a embryonic cell; is a VLR

Genes expressed here (4):
- fkh-2 (Forkhead box protein fkh-2): WBPaper00004461
- hlh-1 (Myoblast determination protein 1 homolog): WBPaper00002044
- pes-1 (Forkhead box protein pes-1): WBPaper00001926
- pha-1 (F-box domain-containing protein;FTH domain-containing protein): WBPaper00002047
